Organism: Homo sapiens
Source: ChEA3 tissue library, endocrine glands
Content: genes co-expressed with the factor in samples of this tissue

Co-expressed genes (300):
GOLGB1 FARP1 BLTP1 MAGI1 PATJ CHD6 RALGAPA2 MTR TRIM2 FOCAD PCM1 SPTLC3 GTF2I MYO5C SMARCA2 RBL2 UTRN GRHL2 ATRN FYCO1 DMXL1 NR3C2 SH3BGRL2 ARID1B SPG11
NFIA VPS13C UBR3 ITGA9 VPS13D WDR7 CTNND1 SORT1 LRBA KDR RP11-317B17.4 SCAF11 ZFP62 CPLANE1 ZNF471 C2CD5 SORL1 CFLAR MRTFB NEBL RBM47 SESN3 NSD1 DICER1 ITPR1
ATP8A1 ZNF33A ADGRL2 KIAA1671 FGFR2 AC124312.1 IGF1R ARHGAP31 PJA2 SYNE2 TASOR DOCK1 HSD17B4 THADA GLG1 RP11-848G14.5 SPTAN1 AFDN ZNF704 POLI RANBP2 RP11-98J23.1 TRAPPC9 HERC2 TNS1
AFF1 JADE1 CTD-2553L13.7 PHKB TRAK1 ERVW-1 CLN5 HECTD1 ZBTB7C ALPK1 SETX UNC13B MYCBP2 KIAA0825 ZFYVE9 YBX1P3 MKRN5P NCOR1 PTPRG ARHGEF12 AKAP13 BCL2 HIPK3 HERC1 FBXO25
COL4A3 TOP2B FAN1 SETBP1 GPRASP1 FLNB KAT6B FBXO15 ABLIM1 TIMP3 DDX17 PTPN13 LRIG3 RP11-220I1.4 SORBS2 MARF1 KY TBC1D5 SPATA6 DOP1A HECTD4 RPS26P21 SECISBP2 PPP1R8P1 FAM53B
MON2 ZNF772 LRP2 PHB1P6 MYO9A USP34 SLIT3 MAP3K1 GLUL NCOA2 SNED1 PTPRM SATB1 KANK1 SPECC1L ATP13A4 AC003989.3 SNX1 MACF1 WWOX RNF38 CAPN7 AKAP11 TRANK1 NTRK2
AC104058.1 VWA8 BPTF TIGD1 CCSER1 UBE2CP1 RAPGEF2 SLC20A2 TMEM229B HLA-DPB2 TSHR PCYOX1 ERCC6 RALGAPA1 AC003989.4 TDRD5 EPHA3 ST3GAL1 TRMT9B CAPS2 KDM4B WDR72 TNRC18 TTC3 EPS15
CREB3L2 STOX2 VEZT RP11-403I13.10 RELCH ITSN2 UBR2 PRDM11 BBS9 STARD13 SPATA13 USP54 NDUFA3P2 UNC5C TMTC2 STK33 RUFY3 RP11-255H23.5 HDAC1P2 KLHL3 RP11-124L9.2 ADD3 MAP3K2 PTPN21 NT5C2
COL4A5 BMPR1A RREB1 RP11-320P11.1 OCLN DCAF8 ZDHHC21 MED28P3 COL4A4 NMNAT1P1 PLPP3 GTF2IRD2B RP11-95J11.1 ZNF507 MSI2 REV1 AHCYL2 PPP1R21 RRBP1 PLEKHH1 SARAF LRIG1 NBR1 SNX19 RP11-342L8.2
CUBN BAZ2B NKTR EPM2AIP1 HTR1DP1 EPB41L5 KDM3B SHPRH ADGRF5 PARP8 RPL12P20 SLC2A10 TMT1A KDM4C CCNL2P1 OR2A13P EFCAB6 ELMO1 CDCA4P1 FBXO34 SLC2A3P2 ALMS1 RP11-73M18.11 BIRC6 EFHC1
PIK3CB PARD3B AR HYDIN PHB1P2 LIMCH1 RAB11FIP1P1 MINDY4 MCTP2 SCUBE3 AXIN2 CBR4 DNAH7 DOCK3 MPDZ ADD1 YLPM1 PTPN4 ATP9B ZNF737 ADGB CDON ARAP2 RP11-677M14.6 MAPK14
RP13-36G14.3 CABIN1 SPTBN1 SNRPGP18 STAT3 SUMF1 ERBB4 CLASP1 SACM1L ABAT APBB2 ATP9A TTC3P1 PTCH1 SASH1 CMTM4 SH3YL1 CRYBG3 SMAD4 TMEM245 FLT1 TNRC6B FCRL5 LIPG RYR2

Transcription factor: PBX1 (PBX homeobox 1)
